# PMC5157014-srep39238-s2.xls-Down-regulated miRNA prediction-Unnamed 4

Organism: Homo sapiens
Source: Enrichr library Rummagene signatures
Set type: gene sets mined from supplementary tables of open-access papers
Resource: https://rummagene.com/

Labelled down (255):
ACACA, ACP3, ADH7, ALDOB, ALG6, ANO7, ARHGEF12, ARL14, ARL6IP6, ASTN2, ATPSCKMT, B3GALT6, BLMH, C2CD4B, C6, C8B, C9, CA9, CAAP1, CALHM5, CAMK1D, CAPN15, CAV2, CCDC152, CCDC43,
CCR1, CD46, CD48, CD74, CD86, CDAN1, CDV3, CEMIP2, CENPK, CEP164, CEP70, CEP85, CHD7, CHSY3, CLDN12, CLEC1A, CLEC5A, CLXN, CNOT8, CPAP, CPM, CRACD, CRB2, CRNKL1, CRPPA,
CSMD3, CSPP1, CYP1B1, DDX19B, DDX25, DENND11, DET1, DGKE, DNAAF6, DNAH7, DPP3, DPP6, DPY19L2, DPY19L2P1, DPY19L2P2, DRC11, DRG2, DSC2, DSN1, ECT2L, EDNRB, EEF1AKMT2, EHHADH, ELAPOR2, ELOVL7,
ELP6, EMCN, FAM222B, FAM43A, FAM53C, FAT3, FBXL16, FBXO47, FCGR2A, FETUB, FGF13, FGG, FIBIN, FILIP1L, FOXF2, FOXQ1, G0S2, GABRR1, GCSAM, GIMAP5, GJB3, GLRX3, GRIP2, GSDME, HAUS5,
HAUS6, HAVCR2, HORMAD1, HS3ST3A1, HTR2A, IGF2BP3, IGFBP5, IL18R1, INA, INPP4B, IQCJ, IYD, KBTBD8, KCNS2, KHDC1, KHDC1L, KIAA0825, KIF20B, KLHL9, KMO, KNG1, KRT23, L3HYPDH, LACC1, LCK,
LHCGR, LIMCH1, LIPI, LRIT3, LRP2BP, LRRN4, LSM5, MAGEB16, MAGOHB, MAP3K13, MAP7D2, MAPK11, MASTL, MCTP2, MGAT4A, MITF, MMP8, MNX1, MPP7, MRPL47, MS4A4A, MS4A4E, MTRF1, MYBL1, NAIP,
NANP, NAP1L2, NDUFAF6, NETO1, NIPAL4, NMI, NR1I2, NR5A2, NT5C3A, NUDT14, OAZ3, OLFM4, PARPBP, PARVG, PCDHB15, PDE7A, PGAP6, PHF20, PKDCC, PLP1, PNMA5, POLR1D, POLR3G, PROSER3, PRR11,
PRRC1, PTCD2, R3HDM4, RAB25, RALGAPA1, RGS1, RIMKLB, SAMD9L, SCARB1, SCLT1, SCN2A, SCN3A, SDHAF3, SERPINA5, SERPINB11, SERPINB2, SERTAD4, SETDB2, SF3B4, SGCD, SGTB, SHLD2, SLC12A6, SLC15A5, SLC25A18,
SLC25A21, SLC35F2, SLC4A3, SLC9A9, SOX11, SPOUT1, ST8SIA3, SWSAP1, SYS1, SYT12, TAAR5, TAS2R19, TAS2R20, TAS2R30, TAS2R31, TAS2R33, TAS2R36, TAS2R43, TAS2R45, TAS2R46, TAS2R50, TC2N, TESPA1, TET3, TFEC,
TIFA, TMEM129, TMEM196, TMEM236, TOMM22, TPD52, TPD52L3, TRDN, TRIP13, TRIQK, TRMT44, TRPC1, TUBD1, TYRP1, UBXN2B, UNC13C, VIP, VTI1A, VXN, WDR47, WIPI2, YTHDC2, ZC3H6, ZDBF2, ZNF286A,
ZNF286B, ZNF438, ZNF580, ZNF605, ZSWIM1

Study: PMC5157014
